3',5'-cyclic-GMP phosphodiesterase activity
Candidozyma auris, Gene Ontology annotations

Catalysis of the reaction: 3',5'-cyclic GMP + H2O = GMP + H+.

Identifier: GO:0047555
Synonyms: 3',5' cyclic-GMP phosphodiesterase activity; cGMP phosphodiesterase activity; cGMP-specific phosphodiesterase activity; cyclic GMP phosphodiesterase activity; guanosine cyclic 3',5'-phosphate phosphodiesterase activity
Parent terms: is a 3',5'-cyclic-nucleotide phosphodiesterase activity
Aspect: molecular function
Evidence codes: IEA electronic annotation

Genes annotated directly (1):
- PDE1 (3',5'-cyclic-nucleotide phosphodiesterase PDE1): enables, IEA
